Organism: Sus scrofa
Source: TISSUES (Jensen lab), experiments channel; confidence from 1 to 5 (part 1 of 3)
Aspect: BrendaTissueOBO

Genes annotated directly: confidence 0, Array (3434):
A0A286ZW56_PIG, A0A287AP59_PIG, A0A287AW63_PIG, A0A287AX26_PIG, A0A287AZS3_PIG, A0A287B4H3_PIG, A0A287B6P1_PIG, A0A480RQR3_PIG, A0A5G2QG23_PIG, A0A5G2QGQ9_PIG, A0A5G2QIM0_PIG, A0A5G2QK97_PIG, A0A5G2QKY7_PIG, A0A5G2QZ01_PIG, A0A5G2QZE0_PIG, A0A5G2R0J5_PIG, A0A5G2R693_PIG, A0A5G2R6Z1_PIG, A0A5G2R9S5_PIG, A0A5G2RDH0_PIG, A0A5G2RFA1_PIG, A0A5G2RGZ8_PIG, A1BG, AACS, AARS2,
AASDHPPT, ABCA1, ABCA3, ABCA6, ABCA9, ABCB6, ABCC3, ABCC5, ABCF2, ABCG1, ABHD10, ABHD11, ABHD14A, ABHD17C, ABHD18, ABHD4, ABI2, ABITRAM, ABL1, ABL2, ABRAXAS1, ABT1, ABTB1, ACAD10, ACAD11,
ACADL, ACAP1, ACBD5, ACBD6, ACE, ACER2, ACKR1, ACKR3, ACKR5, ACOT13, ACOT7, ACOT8, ACOX2, ACOX3, ACSM5, ACSS2, ACTA1, ACTN2, ACTR5, ACTR6, ACVR2A, ACVRL1, ACYP1, ADA, ADAM11,
ADAM12, ADAM15, ADAM22, ADAM8, ADAMTS12, ADAMTS15, ADAMTS19, ADAMTS2, ADAMTS20, ADAMTS4, ADAMTS5, ADAMTS8, ADAMTSL4, ADAP1, ADARB1, ADAT1, ADAT2, ADCK1, ADCY1, ADCY6, ADD2, ADGRA3, ADGRB2, ADGRB3, ADGRF5,
ADGRL3, ADGRL4, ADI1, ADORA1, ADORA2A, ADORA3, ADPGK, ADPRH, ADPRM, ADPRS, ADRA2A, ADRB1, ADSS2, ADTRP, AEBP1, AEN, AFG2B, AGAP1, AGAP3, AGBL5, AGMAT, AGMO, AGT, AGTPBP1, AGTR1,
AHSG, AK4, AK8, AKAP5, AKAP7, AKIRIN2, AKNA, AKT1S1, AKT2, AKT3, ALDH16A1, ALDH1A3, ALDH1B1, ALDH1L1, ALDH1L2, ALDH4A1, ALDH5A1, ALDOC, ALG12, ALG14, ALG2, ALKBH2, ALKBH4, ALKBH8, ALOX5AP,
ALPK2, AMBP, AMBRA1, AMDHD1, AMELX, AMER1, AMFR, AMIGO1, AMIGO2, AMIGO3, AMN, AMPD3, ANAPC11, ANAPC15, ANGEL2, ANGPTL1, ANGPTL2, ANGPTL7, ANK3, ANKH, ANKLE1, ANKMY2, ANKRD11, ANKRD22, ANKRD29,
ANKRD33B, ANKRD40CL, ANKRD42, ANKRD46, ANKRD6, ANKS1A, ANKS3, ANKS4B, ANKZF1, ANOS1-2, ANTKMT, ANXA1, ANXA8, AOPEP, AP1AR, AP1G2, AP1S1, AP2S1, AP3M2, AP4B1, AP5M1, APH1B, APLF, APLP1, APOBEC1,
APOO, APOOL, AQP3, AQP5, ARAP1, ARF3, ARHGAP18, ARHGAP24, ARHGAP27, ARHGAP29, ARHGAP36, ARHGAP39, ARHGAP6, ARHGEF11, ARHGEF15, ARHGEF16, ARHGEF25, ARHGEF40, ARHGEF5, ARHGEF7, ARID3B, ARID5A, ARK2C, ARL10, ARL11,
ARL4A, ARL6, ARMC7, ARMC9, ARNT2, ARRDC3, ARSB, ART1, ASAH2, ASAP3, ASB15, ASB8, ASCL4, ASL, ASNS, ASNSD1, ASPH, ASPN, ATF5, ATG12, ATG14, ATG16L1, ATG9A, ATG9B, ATL1,
ATL3, ATOH1, ATOH8, ATP10A, ATP1B2, ATP2C2, ATP4B, ATP5ME, ATP5MG, ATP5MK, ATP6V0A4, ATP6V1D, ATP6V1F, ATP6V1H, ATP8B2, ATRIP, ATXN2L, ATXN7L2, AVPI1, AXIN2, AZIN2, B3GALT5, B3GNT5, B4GALNT1, B4GALT2,
B4GALT6, B9D2, BACC1, BACE1, BAG1, BAG4, BAHD1, BAIAP2, BAK1, BAP1, BBLN, BBS10, BBS12, BBS4, BCAP31, BCAS4, BCCIP, BCDIN3D, BCKDHB, BCL10, BCL2L14, BCL3, BCL6B, BCL7B, BCO2,
BCORL1, BDKRB2, BEST1, BET1, BEX1, BGN, BHLHA15, BHLHA9, BICD2, BICRA, BIN2, BIN3, BIVM, BLMH, BLOC1S1, BLOC1S5, BLTP2, BLTP3B, BLVRA, BMI1, BMP6, BMPER, BNIP1, BOD1, BOK,
BOLA1, BOLA3, BPHL, BPIFA1, BPIFB2, BRAT1, BRINP2, BRMS1L, BRPF3, BSPRY, BST1, BSX, BTBD17, BTBD19, BTBD8, BTG3, BUD23, BUD31, BZW2, C11orf80, C12orf10, C12orf49, C12orf65, C12orf66, C14H22orf15,
C14H8orf74, C15H2orf69, C15orf39, C16orf58, C17orf80, C18orf54, C19orf12, C19orf54, C1GALT1C1, C1QL3, C1QTNF7, C1RL, C20orf27, C2CD2, C2CD2L, C2CD3, C2orf72, C2orf73, C3H2orf42, C3orf18, C3orf67, C4H1orf52, C4H8orf33, C4orf46, C5H22orf23,
C5orf15, C5orf30, C5orf34, C6H19orf18, C6H19orf33, C7orf50, C8G, C8orf34, C9orf131, CA1, CA10, CA11, CA12, CA5B, CA9, CABCOCO1, CACNA1E, CACNA1I, CACNA2D1, CACNB2, CACNB3, CACYBP, CADM2, CADM3, CADM4,
CALCRL, CALHM2, CALY, CAMK1, CAMK2N1, CAMKK1, CAMSAP1, CAMSAP2, CAPG, CAPN3, CAPRIN1, CAPRIN2, CARD10, CARD19, CARHSP1, CARMIL1, CARS2, CASP6, CASP8, CASQ1, CASR, CASS4, CBFA2T3, CBLN4, CBX2,
CBX8, CC2D1B, CC2D2A, CCBE1, CCDC102A, CCDC107, CCDC12, CCDC120, CCDC126, CCDC136, CCDC137, CCDC15, CCDC150, CCDC185, CCDC24, CCDC28A, CCDC33, CCDC59, CCDC60, CCDC61, CCDC71, CCDC74B, CCDC88A, CCDC9, CCL11,
CCL17, CCL24, CCL25, CCN1, CCN3, CCN5, CCNB3, CCNE1, CCNJ, CCNQ, CCR10, CCR7, CCT8L2, CD200, CD200R1, CD209, CD226, CD248, CD27, CD274, CD28, CD300LG, CD34, CD40LG, CD8B,
CD93, CDADC1, CDC123, CDC34, CDC37L1, CDC40, CDC42BPB, CDC42EP4, CDCA5, CDH13, CDH16, CDH22, CDH23, CDH6, CDIP1, CDK11, CDK14, CDK2, CDK3, CDKN1A, CDON, CDPF1, CDX2, CEACAM16, CECR2,
CELA2, CELF1, CELSR3, CENPQ, CENPT, CENPV, CEP128, CEP131, CEP135, CEP152, CEP170B, CEP290, CEP41, CEP55, CEP68, CEP76, CEP78, CEP89, CEP97, CERT1, CFAP20, CFAP58, CFAP65, CFAP70, CFL2,
CFP, CGN, CGNL1, CGREF1, CGRRF1, CH25H, CHAD, CHADL, CHAF1B, CHCHD10, CHCHD4, CHCHD5, CHDH, CHFR, CHGB, CHI3L2, CHMP1A, CHMP6, CHODL, CHPF, CHRAC1, CHRD, CHRDL2, CHRNA9, CHRNB1,
CHST12, CHST4, CIAPIN1, CIB2, CIDEA, CIDEC, CILP, CISD3, CISH, CIT, CITED4, CKS2, CLC, CLCC1, CLCF1, CLCN1, CLCN5, CLCN6, CLDN1, CLDN11, CLDN14, CLDN15, CLDN17, CLDN18, CLDN23,
CLDN5, CLDN7, CLEC11A, CLEC12A, CLEC14A, CLEC19A, CLEC3B, CLEC7A, CLIC2, CLIP2, CLIP4, CLK3, CLN8, CLVS2, CMSS1, CMTM7, CMTR2, CNDP1, CNIH3, CNKSR3, CNN2, CNNM4, CNOT10, CNOT6, CNPY2,
CNTN4, CNTNAP5, COASY, COIL, COL13A1, COL19A1, COL21A1, COL26A1, COL4A2, COL4A4, COL4A6, COL8A2, COL9A2, COLEC10, COLGALT2, COMMD2, COMMD3, COMMD6, COMTD1, COP1, COPS9, CORO1A, CORO2B, CORO6, COX18,
COX7A1, CP, CPEB1, CPLANE1, CPN1, CPNE8, CPO, CPT2, CPXM2, CRACDL, CRACR2A, CRADD, CREB3L4, CRELD2, CRISPLD2, CRLS1, CRNN, CROT, CRTAC1, CRTC3, CRY1, CRYAB, CRYGN, CSF1, CSF2,
CSKMT, CSMD1, CSPG4, CSPP1, CSRNP3, CSTF2, CTBP2, CTBS, CTCFL, CTDP1, CTF1, CTLA4, CTNNA2, CTNNBIP1, CTNS, CTPS1, CTRB2, CTRL, CTSV, CUL4B, CUL5, CUL7, CUTA, CUTC, CUX1,
CXCL10, CXCL11, CXCL9, CXCR3, CXCR6, CXorf38, CXXC5, CYB561, CYB561D1, CYB5D2, CYB5R1, CYB5R3, CYB5R4, CYBC1, CYP11A1, CYP27A1, CYP2U1, CYP2W1, CYP4A24, CYP4V2, CYP7B1, CYREN, CYSRT1, DAB2IP, DACH1,
DACT1, DAO, DAP3, DARS2, DBH, DBNDD1, DBNL, DBP, DCAF10, DCAF13, DCAKD, DCBLD1, DCLK2, DCLRE1A, DCLRE1B, DCLRE1C, DCPH1, DCPS, DCTN2, DCTN3, DCUN1D4, DCX, DDRGK1, DDX11, DDX23,
DDX31, DDX4, DDX51, DDX55, DDX56, DDX59, DEF6, DEGS2, DENND11, DENND3, DENND4B, DENND5B, DENR, DFFB, DGKZ, DHCR7, DHODH, DHRS1, DHRS4, DHRS9, DHTKD1, DHX29, DHX30, DHX36, DHX40,
DHX57, DHX8, DIO2, DIPK2A, DIPK2B, DIS3, DIS3L, DIS3L2, DISP2, DISP3, DLC1, DLEU7, DLGAP2, DLK2, DLL4, DMAC2L, DMAP1, DMRTA2, DMRTB1, DMXL1, DMXL2, DNA2, DNAAF5, DNAAF8, DNAH10,
DNAH12, DNAH9, DNAJA3, DNAJA4, DNAJB12, DNAJB14, DNAJC15, DNAJC17, DNAJC21, DNAJC27, DNAJC28, DNAJC6, DNAL1, DNHD1, DNM3, DNMT1, DNPEP, DNTTIP1, DOK5, DOK7, DOLK, DOLPP1, DPF1, DPF3, DPH1,
DPM2, DPP10, DPY19L4, DQX1, DRD2, DSCC1, DSG1, DSN1, DSPP, DST, DSTYK, DTWD1, DTX1, DTX3, DUOX1, DUS1L, DUSP13B, DUSP28, DUSP3, DUSP4, DVL1, DYNC2H1, DYNLT3, DYRK2, DZIP1,
DZIP3, E2F1, E2F6, E2F7, EBP, ECD, ECHDC3, ECHS1, EDA, EDAR, EDEM2, EDNRA, EEF1E1, EEF2K, EEF2KMT, EFCAB7, EFEMP1, EFHD1, EFNA4, EFNA5, EFNB2, EFR3B, EFS, EGFL7, EGLN2,
EGR3, EHF, EID1, EIF2AK1, EIF2B3, EIF3M, EIF4E2, ELAC1, ELAPOR1, ELAVL3, ELF3, ELL2, ELMOD2, ELMOD3, ELP5, EMC10, EMC9, EMCN, EME1, EMID1, EMILIN1, EMILIN2, EMILIN3, EML2, EML3,
EMX2, ENDOD1, ENGASE, ENHO, ENO4, ENOSF1, ENOX2, ENTPD8, ENTR1, ENTREP1, ENTREP2, ENTREP3, EPDR1, EPHA7, EPHA8, EPHB3, ERBB2, ERCC4, ERFE, ERI1, ERICH1, ERICH3, ERMAP, ERMARD, ESM1,
ESPL1, ESPNL, ESRP1, ESRRG, ETFRF1, ETHE1, EVI5, EVI5L, EXD2, EXD3, EXO5, EXOC3L4, EXOC6, EXOG, EXOSC1, EXOSC3, EZH1, F12, F13A1, F1RF63_PIG, F1RI37_PIG, F1RN91_PIG, F1RXJ3_PIG, F1RXJ8_PIG, F1RYH2_PIG,
F1S1S3_PIG, F1S6S2_PIG, F1S6W1_PIG, F1S7L1_PIG, F1S975_PIG, F1S9H7_PIG, F1SUX2_PIG, F5, FAAH, FABP1, FABP5, FAH, FAM114A1, FAM117A, FAM131C, FAM133B, FAM13C, FAM149A, FAM149B1, FAM170B, FAM171A1, FAM177A1, FAM177B, FAM178B, FAM193A,
FAM20C, FAM217B, FAM221B, FAM234A, FAM234B, FAM3A, FAM43A, FAM53C, FAM78A, FAM78B, FAM81A, FANCB, FANCD2, FANCG, FANCM, FAP, FARP1, FASTKD2, FASTKD3, FAXDC2, FBLN2, FBP2, FBXL18, FBXL6, FBXO17,
FBXO22, FBXO24, FBXO25, FBXO39, FBXO4, FBXO48, FBXO6, FCRL4, FCSK, FDPS, FDXACB1, FEM1C, FERMT1, FES, FFAR4, FGD2, FGD5, FGF2, FGF23, FGF8, FGFR1, FGG, FGGY, FHDC1, FHIP1B,
FHIP2B, FHL2, FIG4, FIGLA, FILIP1L, FIS1, FITM1, FITM2, FJX1, FKBP14, FKBP1B, FKBP3, FKBPL, FLAD1, FLOT2, FLYWCH1, FMN2, FMNL1, FNDC3A, FNDC4, FNTB, FOLR2, FOXA1, FOXA2, FOXA3,
FOXB1, FOXD4, FOXE3, FOXF2, FOXI1, FOXI2, FOXJ1, FOXL1, FOXRED2, FRG1, FRK, FRMD1, FRMD4B, FRMD8, FRMPD2, FRS3, FRZB, FSCN1, FSD1L, FST, FTCD, FTH1, FTSJ1, FUBP3, FUOM,
FUT1, FUT2, FUT9, FXN, FXR2, FXYD2, FXYD3, FXYD7, FZD10, G6PC3, GAA, GAB3, GABPB2, GABRQ, GADD45B, GADD45G, GALE, GALK1, GALNT11, GALNT12, GALNT18, GALNT3, GALNT5, GALNT9, GALP,
GANC, GAR1, GAREM1, GAREM2, GARIN5A, GARNL3, GAS6, GAS7, GASK1A, GATA2, GATM, GBA3, GBE1, GC, GCC1, GCC2, GCG, GCKR, GCNT1, GCNT3, GDAP1L1, GDF11, GDF2, GDF9, GDPD5,
GEM, GEMIN2, GET1, GFAP, GFER, GFI1B, GFOD1, GFRA2, GFRA4, GGH, GGPS1, GGT1, GGT5, GHR, GIGYF2, GIMAP8, GINS2, GIT1, GJA5, GJD4, GK5, GLDC, GLE1, GLI1, GLI2,
GLI4, GLMP, GLRX3, GLTPD2, GMPR, GMPS, GNB1L, GNG14, GNL1, GNLY, GNPAT, GNPDA2, GNRHR2, GOLGA2, GOLGA5, GOLGB1, GON7, GORAB, GOT1, GPAT3, GPATCH1, GPATCH4, GPC1, GPC4, GPD1L,
GPD2, GPHN, GPN1, GPR108, GPR15LG, GPR160, GPR173, GPR176, GPR39, GPR55, GPR68, GPRASP3, GPRC5C, GPT, GPT2, GRAMD2A, GRAMD2B, GRAMD4, GRAP2, GRB10, GREB1L, GRHL2, GRIA1, GRIK3, GRIK5,
GRIN3A, GRK4, GRK7, GRM7, GRP, GRPR, GRTP1, GSDMD, GSDME, GSE1, GSPT2, GSS, GSTA1, GSTCD, GSTO1, GSTZ1, GTF2H2C, GTF3A, GTF3C1, GTPBP10, GUCY1A1, GUCY2D, GUF1, GZMK, GZMM,
H2AC1, HABP4, HACD4, HACL1, HAND1, HAPLN3, HAS1, HAS2, HAUS5, HAUS7, HAVCR1, HAVCR2, HAX1, HCK, HCRT, HCST, HDAC10, HDDC2, HEBP1, HEBP2, HECTD4, HELB, HELQ, HENMT1, HERC5,
HES3, HEXA, HEXIM1, HEY2, HEYL, HHIPL1, HIBCH, HID1, HINT3, HIPK3, HIRIP3, HJURP, HK1, HK3, HKDC1, HLF, HLX, HMGA2, HMGB3, HMGCL, HMGN3, HMGXB3, HMMR, HMOX1, HMX1,
HMX2, HMX3, HNF1A, HNMT, HNRNPLL, HOMER2, HOXA2, HOXA4, HOXA7, HOXA9, HOXB2, HOXB3, HOXB4, HOXB5, HOXB6, HOXB8, HOXB9, HOXC13, HOXD3, HOXD4, HPRT1, HPS4, HPS5, HR, HRH1,
HS3ST3A1, HS6ST3, HSD11B1, HSD11B2, HSD17B1, HSD17B7, HSD3B1, HSDL1, HSF1, HSF2, HSPA12A, HSPB9, HSPG2, HTRA3, HTT, HYAL1, HYAL3, HYPK, I3L9Z6_PIG, I3LA07_PIG, I3LAX9_PIG, I3LLG5_PIG, I3LM43_PIG, I3LN83_PIG, I3LND9_PIG,
I3LQ36_PIG, ICAM3, ICMT, ID4, IDO1, IFFO1, IFFO2, IFIT1, IFNAR2, IFRD2, IFT122, IFT38, IFT43, IFT54, IGF2BP1, IGFALS, IGFBP2, IGFBP6, IGFBPL1, IGSF1, IGSF11, IGSF8, IGSF9, IHH, IKBIP,
IKBKG, IL10RA, IL12A, IL15RA, IL16, IL17RC, IL17RD, IL18BP, IL18R1, IL1A, IL21R, IL22RA1, IL22RA2, IL25, IL33, IL33R, IL34, IL5RA, IL7R, ILF3, ILKAP, IMMP2L, IMP3, INF2, ING1,
INHBA, INKA2, INO80E, INPP1, INPP5J, INS, INSYN2A, INTS10, INTS11, INTS13, INTS5, IQSEC3, IRF2BP1, IRF5, IRF6, IRGQ, ISCA2, ISG20L2, ISLR, ISM2, ISOC2, ISX, ITFG2, ITGA11, ITGA2B,
ITGA8, ITGAE, ITGB1BP2, ITGB3, ITGB4, ITGB5, ITGB7, ITGBL1, ITIH2, ITIH4, ITPKC, IVL, IYD, IZUMO1R, JADE1, JADE3, JAG1, JAG2, JAM2, JAM3, JCAD, JMJD8, JMY, JPH2, JPH4,
JUNB, K7GRN6_PIG, KANK1, KASH5, KATNB1, KBTBD3, KCNB1, KCNC4, KCND2, KCND3, KCNG1, KCNG2, KCNG4, KCNH2, KCNIP1, KCNIP4, KCNJ11, KCNJ13, KCNJ2, KCNJ3, KCNK1, KCNK15, KCNK17, KCNK6, KCNMB3,
KCNQ4, KCP, KCTD1, KCTD10, KCTD11, KCTD12, KCTD17, KCTD6, KCTD7, KDELR3, KDM6B, KHK, KHSRP, KIAA0513, KIAA0586, KIAA0754, KIAA0930, KIAA1143, KIAA2012, KIAA2013, KIF17, KIF18B, KIF1C, KIF21A, KIF22,
KIF2C, KIF3B, KIF3C, KIFC3, KLC4, KLF7, KLF8, KLF9, KLHDC2, KLHDC4, KLHDC7A, KLHDC7B, KLHDC8A, KLHL1, KLHL12, KLHL13, KLHL14, KLHL20, KLHL32, KLHL33, KLHL35, KMT2B, KMT5A, KNDC1, KPNA5,
KPNA7, KPTN, KRIT1, KRT10, KRT15, KRT18, KRT25, KRT32, KRT75, KRT82, KRTCAP3, KTN1, KY, L3MBTL2, L3MBTL3, LACC1, LAG3, LAMA3, LAMB2, LAMC3, LAMP1, LANCL1, LARS2, LAX1, LCMT2,
LCN6, LCOR, LDB2, LDB3, LDHD, LDLRAD1, LDLRAD2, LDLRAD3, LDLRAD4, LEF1, LEMD2, LEPROTL1, LETM1, LETM2, LGALS1, LGI1, LGI3, LHFPL1, LHFPL7, LHX2, LHX6, LIF, LIG4, LIMCH1, LIMK1,
LIMK2, LIN52, LIN7B, LIPH, LIPM, LITAF, LLPH, LMBR1L, LMF1, LMF2, LMNA, LMTK1, LMX1B, LNPK, LOC100124654, LOC100152206, LOC100152428, LOC100152566, LOC100152710, LOC100152873, LOC100152878, LOC100152940, LOC100153093, LOC100153094, LOC100153240,
LOC100153340, LOC100153366, LOC100154042, LOC100154182, LOC100154757, LOC100154979, LOC100155138, LOC100156062, LOC100156766, LOC100157018, LOC100157785, LOC100157955, LOC100157987, LOC100158011, LOC100510975, LOC100511639, LOC100512210, LOC100512873, LOC100512926, LOC100513259, LOC100513362, LOC100513415, LOC100513517, LOC100514282, LOC100514860,
LOC100515166, LOC100516084, LOC100516631, LOC100517649, LOC100518330, LOC100520042, LOC100520329, LOC100520342, LOC100521229, LOC100521562, LOC100522130, LOC100523624, LOC100524737, LOC100525350, LOC100620339, LOC100622424, LOC100623999, LOC100624131, LOC100625662, LOC100625810, LOC100626147, LOC100627167, LOC100736569, LOC100737912, LOC100738739,
LOC100739490, LOC102158088, LOC102158679, LOC102164650, LOC102167001, LOC106505000, LOC106510284, LOC110255217, LOC110258087, LOC110258323, LOC110258642, LOC110259001, LOC110259080, LOC110259104, LOC110259162, LOC396787, LONRF1, LONRF3, LOX, LOXL2, LOXL4, LPAR4, LPCAT1, LPCAT2, LRATD1,
LRCH2, LRIF1, LRIG3, LRP11, LRP12, LRP2, LRP8, LRRC19, LRRC24, LRRC32, LRRC3C, LRRC43, LRRC63, LRRC73, LRRC8C, LRRFIP2, LRRN2, LRRTM3, LRSAM1, LRTM2, LRWD1, LSAMP, LSM11, LSR, LTBR,
LTV1, LYPD1, LYPLA2, LYSMD4, LYVE1, LZTFL1, LZTR1, MACC1, MACO1, MAD1L1, MAD2L2, MAFF, MAFK, MAGEB18, MAGI2, MAGOHB, MAIP1, MAMDC4, MAML3, MAMLD1, MAN1C1, MAN2A2, MAN2C1, MANBA, MAP2,
MAP2K5, MAP3K12, MAP3K13, MAP3K14, MAP3K20, MAP3K21, MAP3K8, MAP6, MAP7D1, MAPK10, MARK4, MARVELD2, MAST2, MATN2, MBD1, MBOAT7, MC3R, MCAM, MCCD1, MCEE, MCM9, MCRIP2, MCRS1, MDFI, MDFIC,
MDGA2, MDK, MECOM, MED10, MED24, MED25, MED4, MED8, MEGF11, MEGF8, MELK, MEOX1, MEOX2, MEPCE, MESP1, MET, METTL1, METTL13, METTL14, METTL21A, METTL22, METTL24, METTL25B, METTL2A, METTL5,
MFAP3, MFAP5, MFSD2A, MGAT2, MGAT3, MGAT4C, MGAT5B, MGRN1, MGST2, MGST3, MIB2, MICALL1, MICALL2, MID1IP1, MIDEAS, MIGA1, MINDY1, MINDY3, MINDY4, MIR100, MIR105-2, MIR107, MIR124A-2, MIR181B-2, MIR181C,
MIR184, MIR187, MIR196A-2, MIR214, MIR218-1, MIR2411, MIR27A, MIR30D, MIR34A, MIR411, MIR429, MIR484, MIR504, MIR505, MIR9-1, MIR95, MIR99B, MIRLET7A-1, MITD1, MKRN2, MLKL, MLLT3, MLST8, MLX, MMAB,
MMGT1, MMP11, MMP14, MMP16, MMP23, MMP24, MMP9, MMRN1, MN1, MND1, MNMIP1, MNX1, MOB3C, MOB4, MOCS3, MOGAT2, MOK, MON1A, MON1B, MPI, MPLKIP, MR1, MRAS, MRC2, MREG,
MRM3, MROH6, MRPL10, MRPL12, MRPL2, MRPL22, MRPL24, MRPL28, MRPL43, MRPL46, MRPL50, MRPS11, MRPS14, MRPS18A, MRPS18B, MRPS25, MRPS27, MRPS30, MRPS31, MRPS5, MRPS6, MRPS7, MRS2, MS4A12, MSANTD2,
MSH5, MSI1, MSMB, MSX1, MT1A, MTA2, MTAP, MTARC1, MTBP, MTCP1, MTERF2, MTFMT, MTFP1, MTFR1, MTG1, MTMR11, MTMR4, MTOR, MTRF1, MTRR, MTX1, MUC20, MUSK, MVK, MXD4,
MYB, MYCL, MYCN, MYH14, MYH7B, MYL1, MYLIP, MYO16, MYO18B, MYO1B, MYO5B, MYPOP, MYRIP, MYT1L, MZT1, N4BP3, NAA30, NAA38, NADK2, NADSYN1, NAGA, NAGLU, NAGPA, NANOS1, NANS,
NAPSA, NARS2, NCAPH2, NCCRP1, NCF2, NCF4, NCKAP5, NCKAP5L, NCKIPSD, NDE1, NDOR1, NDP, NDUFA1, NDUFA10, NDUFA3, NDUFA5, NDUFA6, NDUFA8, NDUFAF3, NDUFAF6, NDUFAF7, NDUFB1, NDUFB11, NDUFB4, NDUFB5,
NDUFB6, NDUFB9, NDUFS5, NECTIN1, NECTIN2, NECTIN3, NEDD4, NEFL, NEFM, NEGR1, NEK2, NEK3, NEK5, NEK6, NELFA, NELFB, NEU1, NEU3, NEURL1, NEURL1B, NEURL3, NEURL4, NEXN, NFATC2IP, NFRKB,
NFYA, NGB, NGDN, NGFR, NHLH2, NHS, NHSL2, NHSL3, NID2, NIM1K, NIP7, NIPAL4, NIT2, NKAP, NKIRAS1, NKIRAS2, NKX2-1, NKX2-3, NKX2-4, NKX2-8, NKX3-1, NKX6-1, NLE1, NLRP7, NME2,
NME3, NMI, NMNAT2, NMRAL1, NMT2, NMUR1, NNAT, NOAZFP, NOB1, NOC4L, NOCT, NOL10, NOL6, NOL8, NOP2, NOP9, NPAS3, NPAT, NPC1L1, NPFF, NPHP3, NPLOC4, NPM3, NPR2, NPRL3,
NPTX1, NPTXR, NQO1, NQO2, NR1D1, NR2C2AP, NR2F1, NR4A1, NR5A1, NR5A2, NRAP, NRDE2, NRG3, NRIP1, NRIP2, NRIP3, NRXN2, NSD1, NSMCE4A, NSRP1, NSUN3, NSUN4, NSUN5, NSUN6, NT5DC3,
NT5E, NTAQ1, NTM, NTN4, NTN5, NTNG1, NTPCR, NTRK2, NUAK2, NUBP2, NUBPL, NUDCD3, NUDT1, NUDT13, NUDT17, NUDT5, NUFIP1, NUP35, NUP42, NUP93, NUTF2, NXPE3, NXT1, OASL, OAZ2,
OCRL, ODAD4, ODF2L, OGFOD3, OGG1, OGN, OLFM1, OLFML2A, OLFML2B, OLFML3, OLIG1, OMA1, ONECUT2, OPHN1, OPRK1, OR4K2, OR51E1, OR51E2, OR6N2, OR6V1, ORAI1, ORAI2, OSBP2, OSBPL10, OSBPL5,
OSBPL7, OSCAR, OSGEP, OSGEPL1, OSGIN2, OSR1, OSR2, OTOP2, OTOS, OTUD6B, OVGP1, OXNAD1, OXSM, P2RX6, P2RY1, P2RY12, P2RY4, P3H1, P3H2, P3H3, P4HA2, PAAF1, PACSIN1, PADI2, PAFAH1B3,
PAICS, PAK1IP1, PAK3, PALB2, PALS1, PANX1, PAQR3, PAQR4, PAQR6, PAQR9, PARD3B, PARD6B, PARPBP, PARS2, PASK, PAX4, PBDC1, PBX3, PCCA, PCDH1, PCDH15, PCDH17, PCDH19, PCDH9, PCED1A,
PCED1B, PCGF1, PCGF3, PCGF6, PCID2, PCK2, PCMT1, PCNP, PCP4L1, PCSK2, PCSK4, PCSK6, PCSK9, PCYOX1L, PCYT1B, PDCD2L, PDE10A, PDE12, PDE1B, PDE7A, PDGFA, PDGFRL, PDIA2, PDIA5, PDP2,
PDPN, PDYN, PDZD7, PDZK1, PDZRN3, PDZRN4, PEF1, PELI2, PER1, PERM1, PEX11A, PEX13, PEX14, PEX2, PFDN5, PFDN6, PFKFB1, PFKFB4, PGAM5, PGAP3, PGLYRP1, PGLYRP2, PHACTR2, PHC1, PHETA1,
PHF1, PHF10, PHF14, PHF23, PHF7, PHGDH, PHKA1, PHKB, PHKG2, PHLDA2, PHLPP2, PHTF1, PHYHD1, PHYHIP, PHYHIPL, PHYKPL, PI15, PIANP, PIAS3, PIAS4, PIBF1, PICK1, PIDD1, PIEZO2, PIF1,
PIGQ, PIGV, PIK3IP1, PIK3R4, PILRA, PIM2, PIN1, PIP4K2B, PIP4P2, PIPOX, PIR, PITRM1, PITX2, PITX3, PJA1, PKD2, PKD2L1, PKDCC, PKIB, PKLR, PKMYT1, PKNOX2, PKP1, PKP2, PKP4,
PLA2G1B, PLA2G2D, PLA2R1, PLAAT3, PLAC9, PLAG1, PLAU, PLAUR, PLCD1, PLCD4, PLCG1, PLCH1, PLCH2, PLCL2, PLD1, PLD2, PLD4, PLEK, PLEKHG3, PLEKHH2, PLEKHM2, PLEKHO2, PLEKHS1, PLGRKT, PLIN3,
PLIN4, PLLP, PLOD1, PLOD3, PLP1, PLPP6, PLPP7, PLXDC1, PLXNB1, PLXND1, PM20D1, PM20D2, PMEPA1, PML, PMM1, PMS1, PNCK, PNKP, PNLIPRP2, PNO1, PNOC, PNPLA2, PNPLA8, PNPO, PNPT1,
PODXL, POFUT2, POGLUT3, POLDIP2, POLI, POLL, POLR1A, POLR1F, POLR2H, POLR2J, POLR3B, POLR3E, POMT1, POMT2, POP1, POP4, POPDC3, POU3F4, POU6F1, POU6F2, PPARA, PPAT, PPEF1, PPFIBP1, PPID,
PPL, PPME1, PPP1R13L, PPP1R21, PPP1R26, PPP1R35, PPP1R3B, PPP1R3C, PPP1R3D, PPP1R3G, PPP2R2C, PPP2R5B, PPP2R5D, PPP3R1, PPP5C, PPP6R2, PPRC1, PRDM10, PRDM12, PRDM15, PRDM6, PRDX4, PREPL, PREX2, PRF1,
PRICKLE2, PRIMPOL, PRKAB1, PRKAG2, PRKAR1B, PRKCG, PRKDC, PRKG1, PRKN, PRKRA, PRM2, PRMT7, PRMT9, PRND, PROK1, PROX1, PRPF31, PRPH, PRR15, PRR35, PRRC2B, PRRT2, PRRX1, PRSS16, PRSS22,
PRSS23, PRSS55, PRSS56, PRXL2C, PSAT1, PSD, PSEN2, PSMA2, PSMA5, PSMC2, PSMC3IP, PSMD14, PSMD9, PTCD2, PTCH1, PTCHD1, PTCRA, PTGER3, PTGES3, PTGFRN, PTGR1, PTH1R, PTH2, PTOV1, PTPA,
PTPN18, PTPN21, PTPN22, PTPN23, PTPN7, PTPRB, PTPRD, PTPRG, PTPRJ, PTPRU, PTPRZ1, PTRH2, PUS3, PUS7, PUS7L, PVRIG, PWWP3B, PXDN, PXYLP1, PYCARD, PYCR2, PYM1, PYROXD1, PYROXD2, QPCTL,
QRFP, QRFPR, QRSL1, QSOX1, R3HCC1L, RAB11FIP1, RAB11FIP4, RAB11FIP5, RAB13, RAB25, RAB26, RAB36, RAB37, RAB3B, RAB4B, RABAC1, RABEP2, RABGGTA, RABL6, RAD51B, RAD51C, RAD52, RAD54L2, RADIL, RAF1,
RAI2, RAMAC, RAMP1, RANBP17, RANGRF, RAP1GAP, RAPGEF4, RAPGEFL1, RARA, RARS2, RASA3, RASAL1, RASEF, RASL11B, RASSF1, RASSF10, RASSF4, RASSF5, RASSF8, RBBP9, RBFOX2, RBM12B, RBM15B, RBM23, RBM24,
RBM27, RBM41, RBM42, RBM45, RBPMS, RBPMS2, RCAN3, RCBTB2, RCC1L, RCCD1, RCL1, RCN2, RDH14, RECK, RECQL5, REEP1, RELN, REM1, RENBP, REPIN1, REPS2, RETNLB, REV1, REXO1, RFFL,
RFLNB, RFXANK, RGCC, RGP1, RGR, RGS18, RHBDD3, RHBDF1, RHBDF2, RHCE, RHEB, RHOA, RHOBTB1, RHOD, RHOF, RIMBP2, RIMKLA, RINT1, RIOK1, RIPK2, RIPK3, RIPK4, RIPOR1, RITA1, RMC1,
RMDN3, RMI1, RMND1, RNASEH1, RNF121, RNF122, RNF123, RNF135, RNF138, RNF141, RNF144B, RNF151, RNF152, RNF157, RNF167, RNF182, RNF20, RNF214, RNF217, RNF222, RNF7, RNLS, RNPEPL1, ROBO4, ROR1,
RP1L1, RPA2, RPAP1, RPAP3, RPIA, RPL10L, RPL17-C18orf32, RPL22, RPL26L1, RPL27, RPP25L, RPRD1A, RPRML, RPS11, RPS27A, RPS27L, RPS6KA5, RPTOR, RPUSD1, RPUSD3, RRN3, RRP8, RRP9, RRS1, RSRC1,
RTCA, RTN4RL1, RTRAF, RUBCNL, RUFY3, RUFY4, RUNX1, RUNX1T1, RUVBL2, RWDD1, RWDD2A, RXRG, S100A10, S100A14, S100G, S100PBP, SACK1B, SACK1D, SACK1F, SACK1G, SAG, SALL2, SARNP, SARS2, SATB1,
SAV1, SAXO6, SBSN, SCAF1, SCAND1, SCARA5, SCARF2, SCCPDH, SCLT1, SCML2, SCML4, SCN2B, SCN3A, SCN4A, SCN5A, SCN7A, SCN8A, SCNM1, SCNN1A, SCNN1D, SCO2, SCRN2, SCRT1, SCYL3, SDAD1,
SDC1, SDC3, SDF2L1, SDHD, SDR42E1, SDSL, SEC11C, SEC13, SEC14L5, SEC16B, SEC22C, SEC31B, SEC61A2, SEC61G, SEL1L3, SELENBP1, SELENOM, SELENOO, SELENOT, SELP, SEMA3A, SEMA3B, SEMA3D, SEMA3G, SEMA4F,
SEMA6A, SENP2, SEPHS1, SEPTIN3, SEPTIN9, SERAC1, SERINC2, SERPINA3-2, SERPINA5, SERPINI1, SERTAD1, SESN2, SESTD1, SETD1A, SETD1B, SETD6, SETD9, SEZ6L, SFI1, SFMBT1, SFRP2, SFRP5, SFSWAP, SFT2D2, SFT2D3,
SFTA2, SFTPC, SFXN2, SFXN3, SFXN4, SFXN5, SGF29, SGK3, SGMS2, SGSM1, SGSM2, SGSM3, SGTB, SH2B1, SH2D4B, SH2D6, SH2D7, SH3BP5, SH3BP5L, SH3GL2, SH3GL3, SH3GLB2, SHARPIN, SHE, SHISAL1,
SHOX2, SHPRH, SHROOM3, SIDT1, SIGLEC5, SIK1, SIM1, SIRAL2, SIRPB2, SIRT1, SIRT5, SIRT7, SIX2, SKA3, SKAP1, SKIL, SKOR2, SLA, SLAIN1, SLAMF1, SLAMF9, SLC11A1, SLC12A7, SLC12A9, SLC13A2,
SLC16A13, SLC16A6, SLC18B1, SLC19A2, SLC22A15, SLC22A3, SLC24A2, SLC24A4, SLC25A15, SLC25A16, SLC25A20, SLC25A25, SLC25A27, SLC25A28, SLC25A32, SLC25A34, SLC25A47, SLC25A53, SLC26A1, SLC26A2, SLC26A5, SLC27A2, SLC27A3, SLC27A4, SLC28A1,
SLC28A3, SLC2A11, SLC2A13, SLC2A2, SLC2A5, SLC2A6, SLC2A7, SLC30A10, SLC30A3, SLC30A8, SLC33A1, SLC35A1, SLC35A2, SLC35A3, SLC35B1, SLC35B2, SLC35D1, SLC35E2, SLC35E4, SLC35F1, SLC35F3, SLC35F5, SLC35F6, SLC35H1, SLC36A1,
SLC38A10, SLC39A1, SLC39A4, SLC39A5, SLC39A8, SLC41A1, SLC44A3, SLC45A1, SLC45A2, SLC45A4, SLC47A2, SLC49A3, SLC4A1AP, SLC4A3, SLC52A2, SLC52A3, SLC5A2, SLC5A4, SLC5A6, SLC60A2, SLC66A1, SLC66A2, SLC67A2, SLC68A1, SLC6A14,
SLC6A4, SLC75A1, SLC7A1, SLC8A3, SLC9B2, SLCO1A2, SLCO2A1, SLFNL1, SLIT2, SLIT3, SLITRK5, SLITRK6, SLPI, SLU7, SLX4, SMAD3, SMAD7, SMARCA1, SMARCE1, SMCP, SMIM19, SMN1, SMO, SMOC1, SMPD1,
SMPD2, SMUG1, SMURF1, SMYD1, SMYD5, SNAI2, SNAP91, SNRNP35, SNRPC, SNRPD2, SNRPE, SNRPF, SNTA1, SNTB1, SNUPN, SNX11, SNX16, SNX18, SNX20, SOBP, SOCS6, SOCS7, SOHLH1, SORBS3, SORCS2,
SORCS3, SORD, SOST, SOSTDC1, SOWAHB, SOX11, SOX21, SP6, SP7, SP9, SPACA4, SPART, SPATA13, SPATA17, SPATA20, SPATA2L, SPATA3, SPCS1, SPG21, SPHK1, SPICE1, SPINT1, SPNS1, SPON1, SPRED3,
SPRY2, SPRYD4, SPSB3, SPTB, SPTLC3, SRCIN1, SRD5A1, SRGAP1, SRM, SRPK2, SRRD, SRSF12, SRXN1, ssc-miR-1249, ssc-miR-139-5p, ssc-miR-155-3p, ssc-miR-2366, ssc-miR-28-5p, ssc-miR-365-3p, ssc-miR-708-5p, ssc-miR-92a, SSR4, SST, SSTR1, SSU72,
ST3GAL5, ST6GALNAC1, ST6GALNAC5, ST6GALNAC6, STAB1, STAG3, STAP1, STARD10, STARD13, STARD4, STARD5, STAT4, STBD1, STC2, STEAP1, STK16, STK25, STK32C, STK33, STK36, STK40, STOML2, STON2, STRA8, STRIP1,
STRIP2, STS-2, STX11, STX12, STX18, STX1A, STX3, STX4, STX6, STXBP1, STXBP5, SUGCT, SUGP2, SUGT1, SULF1, SULF2, SULT4A1, SUMF1, SUMF2, SUN1, SUSD1, SUSD4, SVEP1, SVOP, SWT1,
SYBU, SYN2, SYNC, SYNDIG1L, SYNE2, SYNE3, SYNGR3, SYNJ1, SYNPO2L, SYNRG, SYPL2, SYT11, SYT9, SYTL1, SYTL5, TACC3, TACO1, TAF10, TAF11, TAF12, TAF13, TAF1A, TAF1B, TAF1D, TAF3,
TAF5, TAF6L, TAF8, TAFA3, TAGAP, TAMALIN, TAMM41, TANC1, TARBP2, TARS1, TAS1R1, TASOR2, TATDN3, TAX1BP3, TBATA, TBC1D14, TBC1D17, TBC1D19, TBC1D20, TBC1D2B, TBC1D30, TBC1D7, TBC1D8, TBC1D8B, TBCB

Term: ileum
The last division of the small intestine extending between the jejunum and large intestine.
Identifier: BTO:0000620
Parent terms: part of small intestine; part of ileocecum
